Organism: Homo sapiens
Source: Probes & Drugs

Targets (18):
- NQO2 (N-ribosyldihydronicotinamide:quinone dehydrogenase 2): biochemical pActivity 7.46
- GRIN2C (glutamate ionotropic receptor NMDA type subunit 2C): biochemical pActivity 5.25
- GRIN2A (glutamate ionotropic receptor NMDA type subunit 2A): biochemical pActivity 5.25
- HPGD (15-hydroxyprostaglandin dehydrogenase): biochemical pActivity 5.45
- TDP1 (tyrosyl-DNA phosphodiesterase 1): biochemical pActivity 5.91
- GRIN1 (glutamate ionotropic receptor NMDA type subunit 1): biochemical pActivity 5.25
- TOP2A (DNA topoisomerase II alpha): biochemical pActivity 6.3
- GRIN2D (glutamate ionotropic receptor NMDA type subunit 2D): biochemical pActivity 5.25
- TOP1 (DNA topoisomerase I): biochemical pActivity 5.92
- GRIN3A (glutamate ionotropic receptor NMDA type subunit 3A): biochemical pActivity 5.25
- CASP7 (caspase 7): biochemical pActivity 5.4
- GRIN2B (glutamate ionotropic receptor NMDA type subunit 2B): biochemical pActivity 5.25
- GRIN3B (glutamate ionotropic receptor NMDA type subunit 3B): biochemical pActivity 5.25
- PRMT1 (protein arginine methyltransferase 1): biochemical pActivity 5.04
- TOP2B (DNA topoisomerase II beta): biochemical pActivity 6.3
- HSD17B10 (hydroxysteroid 17-beta dehydrogenase 10): biochemical pActivity 5.3
- CASP1 (caspase 1): biochemical pActivity 5.4
- ALDH1A1 (aldehyde dehydrogenase 1 family member A1): biochemical pActivity 5.35

Compound: FURAMIDINE
